Set: PMC6773405 F4
Species: Homo sapiens
Database: Enrichr library PFOCR Pathways 2023
Study: PMC6773405
Set type: genes read from a pathway figure of a published paper
Resource: https://pfocr.wikipathways.org/

Genes (9):
- AGA (aspartylglucosaminidase)
- CHAD (chondroadherin)
- FLNA (filamin A)
- ITGAL (integrin subunit alpha L)
- PARVA (parvin alpha)
- PTEN (phosphatase and tensin homolog)
- RELN (reelin)
- VASP (vasodilator stimulated phosphoprotein)
- VCL (vinculin)
